Relations of Homo sapiens LHX9 in curated interaction databases, through Pathway Commons

LHX9 interacts with ANKRD17 (BioGRID) [PMID 26186194]; CSNK2A1 (IntAct/BioGRID) [PMID 32296183]; CWF19L2 (IntAct/BioGRID) [PMID 25416956]; IGFN1 (IntAct/BioGRID) [PMID 32296183]; KHK (IntAct/BioGRID) [PMID 25416956, 25910212]; LDB1 (IntAct/BioGRID) [PMID 26186194, 28514442, 32296183, 33961781]; LDB2 (HPRD) [PMID 9880598]; LMNA (BioGRID) [PMID 30419336]; PARP2 (IntAct/BioGRID) [PMID 28514442]; RIGI (BioGRID) [PMID 32513696]; SMAD2 (BIND/HPRD) [PMID 15761153]; SMURF1 (BIND/HPRD) [PMID 15761153]; SOX2 (BioGRID) [PMID 34732716]; SSBP3 (IntAct/BioGRID) [PMID 26186194, 28514442, 33961781]; SSBP4 (BioGRID) [PMID 26186194, 33961781]; UBTFL1 (IntAct/BioGRID) [PMID 32296183]; ZHX1 (IntAct/BioGRID) [PMID 26186194, 28514442, 33961781].